Compound: PD232570
Species: Homo sapiens
Database: Probes & Drugs

Targets (4):
- CYP1A2 (cytochrome P450 family 1 subfamily A member 2): biochemical pActivity 5.2
- CYP2C19 (cytochrome P450 family 2 subfamily C member 19): biochemical pActivity 4.8
- CYP2C9 (cytochrome P450 family 2 subfamily C member 9): biochemical pActivity 4.75
- CYP3A4 (cytochrome P450 family 3 subfamily A member 4): biochemical pActivity 6.05
